Factor: rump (rumpelstiltskin)
Species: Drosophila melanogaster
Database: ChIP-Atlas target genes
Method: ChIP-seq peaks within 1 kb of the transcription start site, averaged over public experiments; at most 1,000 genes are listed

Genes ranked by mean peak score (166):
ORY, CG12115, CG12057, CG14837, TM4SF, Hr78, ctrip, SK, Ste12DOR, CG32301, CG17698, spir, LysB, ush, speck, Fuca, CG11714, brat, CG8034, CG42395, His2B:CG33876, His2B:CG33874, His2B:CG33872, His2A:CG33859, His2A:CG33856,
His2A:CG33853, GstS1, mtd, pyd, pHCl-1, CG42329, su(w[a]), His4:CG33909, His4:CG33905, His4:CG33903, His4:CG33901, His4:CG33889, His4:CG33887, His4:CG33885, His4:CG33883, His4:CG31611, His3:CG33866, His3:CG33863, His3:CG33860, His3:CG33857, His3:CG33854, His3:CG33851, His3:CG33848, His3:CG33845, His3:CG33842,
His3:CG33839, His3:CG33836, His3:CG33833, His3:CG33830, His3:CG33827, His3:CG33824, His3:CG33821, His3:CG33818, His3:CG33815, His3:CG33812, His3:CG33809, His3:CG33806, His3:CG33803, His3:CG31613, Obp18a, LysS, shps, Cyp309a1, mRpL48, CG3091, CG33453, CG7900, CG42354, CG42353, CG11883,
His2B:CG33868, bol, dpr16, SP, Hsp70Ba, CG9616, Ste:CG33247, Ste:CG33237, Ste:CG33243, Ste:CG33239, Ste:CG33236, CG42249, CG2082, firl, CG33523, His2B:CG33910, His2B:CG33908, His2B:CG33906, His2B:CG33902, His2B:CG33900, His2B:CG33888, His2B:CG33886, His2B:CG33884, His2B:CG33880, His2B:CG33878,
His2B:CG33870, His2B:CG17949, His2B:CG33904, His2B:CG33898, His2B:CG33896, His2B:CG33894, His2B:CG33892, His2B:CG33890, udd, smash, Tim17a1, Tak1, Fatp3, Cul4, CG43072, CG32812, CG13248, shn, Shrm, wgn, HnRNP-K, Gyg, Cnx99A, CG44245, CG15399,
beat-IIa, His2A:CG33829, His2A:CG33826, His2A:CG33823, His2A:CG33820, His2A:CG33817, His2A:CG33814, His2A:CG33808, His2A:CG31618, rut, Lime, peo, CG13445, Bx, His2B:CG33882, His2A:CG33865, His2A:CG33862, His2A:CG33850, His2A:CG33847, His2A:CG33844, His2A:CG33841, His2A:CG33838, His2A:CG33835, His2A:CG33832, sty,
sals, Ste:CG33238, CG31949, eIF3g1, CG17574, CG8539, CG46412, CG33267, Jheh2, CG4459, CG43271, CG13707, Ste:CG33246, Snoo, CG7231, SteXh:CG42398
